Structure: antennal lobe glomerulus VA1
Species: Drosophila melanogaster
Database: Alliance of Genome Resources curated wild-type expression
Description: Ventro-anterior glomerulus of the adult antennal lobe.
Identifier: FBbt:00003936
Synonyms: antennal glomerulus VA1
Parent terms: is a adult antennal lobe glomerulus
Child terms with annotated genes: antennal lobe glomerulus VA1d (4); antennal lobe glomerulus VA1v (7)

Genes expressed here (1):
- Or47b (Odorant receptor 47b): (adult stage, in situ reporter) PMID:15056612; (adult stage, in situ reporter) PMID:12546818; 1 more

Further genes annotated to more specific terms (7):
fru, hec, Or88a, sNPF, Ten-m, Toll-6, Toll-7
